Organism: Mus musculus
Source: miEAA, GO Annotations indirect mature

microRNAs (1):
mmu-miR-29b-1-5p

microRNA set: positive regulation of hepatic stellate cell contraction (GO:0061874)
